U2-type spliceosomal complex
Caenorhabditis elegans, Gene Ontology annotations

Any spliceosomal complex that forms during the splicing of a messenger RNA primary transcript to excise an intron that has canonical consensus sequences near the 5' and 3' ends.

Identifier: GO:0005684
Synonyms: major (U2-type) spliceosomal complex; major spliceosomal complex
Parent terms: is a spliceosomal complex
Child terms with annotated genes: commitment complex (6); U2-type prespliceosome (13); U2-type precatalytic spliceosome (2); U2-type catalytic step 1 spliceosome (3); U2-type catalytic step 2 spliceosome (4); U2-type post-mRNA release spliceosomal complex (2); U2-type post-spliceosomal complex (1)
Aspect: cellular component
Evidence codes: IBA biological aspect of ancestor; IEA electronic annotation

Genes annotated directly (1):
- cus-2 (17S U2 SnRNP complex component HTATSF1): part of, IBA; IEA

Genes annotated directly: part of, IBA (8):
- bud-13 (BUD13 homolog)
- ccdc-12 (Coiled-coil domain-containing protein 12)
- let-858 (Pre-mRNA-splicing factor CWC22 homolog)
- mfap-1 (Microfibrillar-associated protein 1)
- mog-3 (Pre-mRNA-splicing factor CWC25 homolog)
- rnf-113 (putative E3 ubiquitin-protein ligase rnf113)
- sftb-2 (PSP proline-rich domain-containing protein)
- ZK1307.9 (Coiled-coil domain-containing protein 130 homolog)

Further genes annotated to more specific terms (27):
- stip-1 (Septin and tuftelin-interacting protein 1 homolog;Tuftelin interacting protein N-terminal domain-containing protein)
- snrp-3 (U1 small nuclear ribonucleoprotein C)
- luc-7L3 (Luc7-like protein 3)
- prp-39 (Pre-mRNA-processing factor 39)
- snr-1 (Small nuclear ribonucleoprotein Sm D3)
- sftb-1 (Splicing factor 3B subunit 1 domain-containing protein)
- mog-7 (GCF C-terminal domain-containing protein)
- lsm-4 (putative U6 snRNA-associated Sm-like protein LSm4)
- prp-40 (Pre-mRNA-processing factor 40 homolog B;WW domain-containing protein ZK1098.1)
- smu-1 (Smu-1 suppressor of mec-8 and unc-52 protein)
- uaf-1 (Splicing factor U2AF 65 kDa subunit)
- luc-7L (LUC7-related splicing factor homolog)
- yju-2 (Splicing factor YJU2)
- Y119D3B.12 (LUC7 related splicing factor homolog;Luc7-like protein 3)
- snr-3 (Sm domain-containing protein;putative small nuclear ribonucleoprotein Sm D1)
- lsm-7 (U6 snRNA-associated Sm-like protein LSm7)
- syf-3 (Pre-mRNA-splicing factor Syf1/CRNKL1-like C-terminal HAT-repeats domain-containing protein)
- eftu-2 (Tr-type G domain-containing protein)
- F40F8.11 (NADAR domain-containing protein)
- rnp-7 (U1 small nuclear ribonucleoprotein 70 kDa)
- prp-19 (Pre-mRNA-processing factor 19)
- snr-2 (putative small nuclear ribonucleoprotein-associated protein B)
- prp-18 (Pre-mRNA-splicing factor 18)
- snr-7 (putative small nuclear ribonucleoprotein G)
- syf-1 (Pre-mRNA-splicing factor SYF1)
- repo-1 (Splicing factor 3A subunit 2)
- rbm-22 (Pre-mRNA-splicing factor RBM22)
